actomyosin contractile ring assembly (GO:0000915)
Drosophila melanogaster, FlyEnrichr library GO Biological Process GeneRIF Predicted zscore

Set type: genes predicted for the term from their co-expression with genes already linked to it

Genes (16):
sub, Uba2, Pbp49, Gen, Klp61F, tsr, BubR1, ball, Prp19, Akap200, Ran, Klp67A, Incenp, asl, atms, pav
